Organism: Rattus norvegicus
Source: Alliance of Genome Resources disease annotations
Evidence codes: IEA electronic annotation

Associated genes (1):
- Scn1b (sodium voltage-gated channel beta subunit 1): implicated via orthology, IEA based on SCN1B (Hsa)

Disease: Brugada syndrome 5
A Brugada syndrome that has material basis in heterozygous mutation in the SCN1B gene on chromosome 19q13.
Identifier: DOID:0110222
Synonyms: BRGDA5
Parent terms: is a Brugada syndrome
